spongiotrophoblast cell proliferation
Macaca mulatta, Gene Ontology annotations

The multiplication or reproduction of spongiotrophoblast cells, resulting in the expansion of the population in the spongiotrophoblast layer.

Identifier: GO:0060720
Parent terms: is a cell proliferation involved in embryonic placenta development; part of spongiotrophoblast layer developmental growth
Aspect: biological process
Evidence codes: IEA electronic annotation

Genes annotated directly (1):
- IGF2 (insulin like growth factor 2): involved in, IEA
